Cholestasis progressive familial intrahepatic 4
Homo sapiens, Enrichr library Rare Diseases AutoRIF ARCHS4 Predictions

Set type: genes associated with a disease
Resource: https://amp.pharm.mssm.edu/geneshot/

Genes (200):
A1CF, A2M, AADAC, ABCC2, ABCC6, ABCG8, ACOX1, ACOX2, ACSM5, ACTN4, ADH1C, ADH6, AGFG2, AGT, AHSG, AKR1C4, ALB, ALDH4A1, AMBP, ANG, ANGPTL3, ANO6, AOX1, APOA2, APOA5,
APOB, APOC1, APOC3, APOC4-APOC2, APOH, APOM, ARFGEF2, ARHGEF16, ASGR1, ASGR2, ATP1A1, ATRN, BAAT, C1orf115, C2, C2orf72, C3, C4A, C4BPA, C4B_2, C5, C8A, C8B, CDC42BPB, CERS2,
CES2, CFB, CFI, CGN, CP, CPB2, CREB3L3, CTNNA1, CTNND1, CYP2C18, CYP2C9, CYP2J2, CYP4F12, CYP4F2, DPYS, EHHADH, ENTPD5, EPHX1, EPS8L2, EPS8L3, ERBB3, F11, F2, F5, F7,
FABP1, FGA, FGB, FGFR4, FGG, FGL1, FLNB, FMO5, FTCD, G6PC1, GBA3, GJB1, GLUD1, GLYCTK, GNA11, HAO1, HDLBP, HGD, HKDC1, HNF4A, HP, HPD, HPN, HPR, HPX,
IL13RA1, INHBC, ITIH1, ITIH2, ITIH3, ITIH4, KHK, KHNYN, KNG1, LASP1, LRP5, MAT1A, MBL2, MGAT4B, MLEC, MOGAT2, MOGS, MST1, MST1P2, MTND4P20, MTTP, MYO1D, MYO5B, NAT2, NFE2L1,
NOMO1, NOMO2, NOP9, NR1H4, NR1I2, ORM1, ORM2, P4HB, PAH, PC, PCK1, PCK2, PCYT2, PDIA4, PLA2G12B, PLCB3, PLG, PLXNB2, POR, PRAP1, PROC, PRODH2, PROS1, PTPRH, PTPRK,
RAB17, RNF128, RP11-400G3.5, RP11-407N17.3, RP11-903H12.5, RRBP1, SAA4, SEC16B, SEC61A1, SELENOP, SEMA4G, SEPHS2, SERPINA1, SERPINA11, SERPINA3, SERPINA4, SERPINA5, SERPINA7, SERPINC1, SERPIND1, SERPINF2, SLC12A4, SLC17A4, SLC22A1, SLC22A7,
SLC28A1, SLC2A2, SLC38A3, SLC39A14, SLC39A5, SLC39A7, SLC5A9, SLCO1B1, SMLR1, SURF4, TF, TJP2, TM4SF5, TM9SF3, TMBIM1, TMEM63B, TRIM15, UGT1A4, UGT2A3, UGT2B10, UGT2B4, UGT2B7, VIL1, VTN, ZDHHC5
